H3K9ac_Brain Anterior Caudate
Homo sapiens, Harmonizome dataset Roadmap Epigenomics Histone Modification Site Profiles

Set type: histone modification site profile
Association: gene-histone modification site profile associations by modification of histone near gene in cell or tissue
Measurement: histone DNA-binding by ChIP-seq

Genes (2426):
PCDHAC1, IL20RA, NDUFS5, MCRIP1, LINC01550, YDJC, KCNQ5, C5orf63, RNU6ATAC, MOV10, IFT54, LARP7, PCSK7, ERCC8, MAPKAPK5-AS1, TIMM8A, RAB39A, ACBD7, GATB, ZNF780A, BCAM, HYCC1, MPC2, HNRNPDL, EXPH5,
EEF1AKMT2, TRAPPC2, TAFAZZIN, CLHC1, FKTN, BACE1-AS, GNAL, STYX, ZNF41, AMOTL1, PCDHB4, DHDH, XK, BYSL, CDKL4, ME1, TMEM60, ZNF600, CCDC14, PROSER3, SEH1L, PDS5B, LAMTOR4, RIIAD1, ERO1B,
CDK5, TEX26, ZNF518A, ALDH1B1, MRPL12, USP36, MND1, GPSM1, LOC389033, CRK, PAIP2, ALG6, PLA2G12A, ZNF37A, PHETA1, PAFAH2, FLJ33534, NGDN, RNF126P1, ZC3H3, TSPAN7, HTATSF1, SKA1, CEP192, GFOD3P,
ABCA5, FBXO25, NIBAN2, AGTRAP, SRSF12, ARHGEF18, RGS17, EFCAB6, SLC39A3, DOK4, NDUFV3, LOC100130093, LHFPL1, CEP170B, KCNT2, CAPZA1, ZNF69, RASSF7, GRK4, SORD, SCP2, ZCCHC9, KHDC1, SDHAP1, ZNF223,
C11orf68, NDUFAF8, ZNF727, HSDL2, DEPDC1, B3GAT3, SMC6, PTPMT1, MSL3, OAS3, KLHL3, MED12, KPNA2, TAF1D, CREG1, TRNAU1AP, PTPA, CRAMP1, XRN2, OLFM3, SNORD60, DRG2, PIGB, B3GNT5, FZD2,
RP2, PRRG4, WDR47, VASH2, ZNF628, SH2D4A, HIBADH, UTP6, MAP10, PTPN2, GLT1D1, ZNF573, SPIN3, ZNF174, STAB1, ASPHD1, XPO4, CNTROB, PDCL3, CPLANE2, UQCRC1, NDUFV1, TRIP4, KLC1, MYL6B,
SLC19A3, KCNE3, P2RX7, FSIP1, TMEM39A, SNORA19, INO80, SLC9A9, FRRS1L, TLL2, FDPS, UNC13A, PDHA1, RPL22, FUBP3, STK25, HIVEP3, STEAP1, ZNF772, TAF9B, FAM162A, ZNF44, GALNT12, LOC400548, LOC728392,
SUMF1, ZNF655, COIL, GHDC, ITIH5, LOC645513, SLC26A6, CIT, ZFYVE1, GMEB2, SF3B5, FIRRM, DNAJC4, CXCL5, BMS1P4, SPTB, RCN1, SON, DDX11L2, CIAO3, PYROXD1, AGGF1, ACSL4, EXD3, SPPL2A,
NIPSNAP3B, WDR4, LAMB2, NBR2, SGMS1, PET100, MIR4792, TIGD5, RUFY4, APOOL, SCML1, TCEAL9, RPS25, HYKK, CENPH, MIR4748, ASAH1, TSPYL5, SUGT1P3, RAD54B, ANAPC7, LPIN1, NT5C1A, ZDHHC7, MED11,
CENATAC, PTK2, ZNF653, CEBPB, DOC2GP, ARL16, EVC2, XPC, PMS2P4, RIPPLY2, CCDC186, NME3, LOC100130950, DNPH1, HSCB, CORIN, LRRC28, FLVCR2, TIMCC, PDXDC2P-NPIPB14P, MRRF, SMOC1, LIX1L, SLC26A2, GLIPR1,
AGBL2, BPNT1, ZNF620, C1S, RSPH4A, DOCK6, EEF1AKMT1, CEP162, TUBE1, AXDND1, PROCA1, OTUB2, SNORD28, CLTC, CCDC7, ZNF555, UBN2, NPM2, WDR86, VPS37C, SEMA4A, MAGEE1, TRIM24, FHIP2B, FITM2,
DNAJB14, ZNF559-ZNF177, YIPF5, ZNF547, NPFFR1, MED14, UGDH, MAGEL2, GLI4, HLTF, ZNF879, ANKRD31, ALDH1L1, SNRPE, CDC42, MAPK13, SLC35E1, RTCB, DET1, LOC100268168, DDX25, SIK2, DKFZP434A062, BLMH, LMLN,
AKR7A3, GEN1, OFD1, ABCB7, HMGN5, CYB5R2, LOC100289561, KCTD16, PPP2R3C, SENP1, KLHDC1, CAV2, SCRN3, WNT7A, FZD7, RASAL1, HERPUD2, SLC9A7P1, NABP1, ENTREP2, FKBP15, SVIP, MIR1284, GPAT3, DDX51,
TRIM69, C1orf174, TXNDC12, ZNF574, ZNF675, SNHG7, SGCD, SPHK2, ATP1A3, ZNF426, RPS2P32, BTBD8, FAM66C, EPOP, IQCN, LSM5, SNX8, SLC25A5, TNR, NME1-NME2, ZBTB8B, TENT5C, MFSD2B, RTP4, CBX2,
FLJ21408, RNF19A, RPLP0, DDX60, LINC00235, B4GALT6, ACP7, PAK6, DHCR7, BCO1, EEIG2, MRPL58, PLXNC1, CDK5R1, PLEKHM1P1, ATRX, SLC35F2, CHRM5, EIF2S3, OCIAD2, IBTK, TRIP10, POLR2J4, COMMD4, AKAP10,
BRCC3, CIMIP6, PLCXD1, RTL6, RPL10A, NCK1, TRIM61, H2AC8, ITSN2, RWDD4, AGBL4, ZNF414, MIR4739, GPATCH8, RSPH1, LRRC1, NKD1, NAA50, VSNL1, DNA2, KIAA1143, NUP153, LOC100506178, CFAP161, RBMX2,
NUDCD2, CWF19L1, ACTR3C, ERMP1, FAM201A, MIR3678, TM9SF2, ZFP28, MON1B, CEP15, CTTN, AAAS, MRPL47, ENTPD3-AS1, METTL25B, CWC27, L3MBTL4, RUBCNL, RAD21L1, SEPTIN5, CRAT, GIMAP8, TLR2, SEC22A, GUSBP5,
CERT1, SLC49A3, WASHC2A, CASP6, SCAF4, SNORD27, PIGZ, ANXA2, FAM13A, EZH1, BCL7A, ZSWIM1, TMCO4, BBIP1, DDHD1, PGM3, ABCA15P, ZNF221, ZNF454, NCLN, DNAJC1, CA8, MIR3656, BIRC3, TMC2,
DNAAF8, DNAAF1, RAD21-AS1, ZNF33A, C1QTNF3, DSN1, ZNF468, SNORD54, TNFRSF14, HAR1B, MIR638, H2BC26, SH2B1, C2orf42, QPCTL, SHISA4, ERICH6B, GPRC5A, RBAK-RBAKDN, GSTT1, SNX6, PIH1D1, NHSL3, LOC644961, EBPL,
ACOT7, ADH5, LOC100131347, LPIN2, CDC42BPA, PLIN2, PDCD2L, ZNF71, ZNF790, PJA2, RELA, ISLR2, DENND1C, ABCC1, KDM1B, APLP2, TRAF1, APOA1, LOC100130872, VAMP7, RPL39L, TK1, ORAI3, SEMA7A, RAN,
CACNA2D4, MRPL1, IL13RA1, PAM, ATP5MC1, PRPSAP1, CHURC1-FNTB, SDF4, DOCK3, FAM47E-STBD1, PSPC1, MASTL, MED29, SLC25A33, SDF2L1, ZNF514, SNORD46, BAG2, SRPK1, SREK1IP1, BSDC1, SLC16A2, ARHGAP18, PIK3R3, HAAO,
STOML1, TBC1D8B, INTS13, RALBP1, SAMD5, CTSC, MATCAP2, MACROD1, TXN, PRRT4, GINM1, SNORD45B, INTS14, ZNF234, NEURL4, UTP4, MRPL9, LOC648987, PDXDC1, NR2F6, BTN3A2, OXGR1, WNK3, SLC9D1, SLX9,
SNORD32A, MIR2110, DDO, HSPB2-C11orf52, SENP3-EIF4A1, MIR4638, GPD1L, UGGT2, LOC643339, MTCP1, CTSF, CETN2, COX16, AQR, ZNF155, ANKRD26, TCP1, MTHFS, NIFK, RBFA, BET1L, AFG3L1P, LOC148709, MDM2, SLC25A16,
PRORSD1P, ILRUN, RGS11, MEMO1, CKAP2L, PLCB4, EPB41L5, CLDN19, TMEM44, NUDT4, FICD, PRRT2, ZDHHC6, BCCIP, FBXO27, CEP152, MIR152, RRP15, PLK4, SH3GL3, SLC25A21, NRIP2, SUPT3H, ZNF260, H4C4,
RTL5, FOXO3, STK32A, CEP350, ATP6V0A2, ARHGAP33, PRDX5, PPFIBP1, LOC148413, SLC25A43, FERMT1, GLO1, SLC35G2, TFB1M, RTL8A, RAB30, ZDHHC23, NEU1, MAN2B2, SNORD18A, ZWINT, BCL2L10, SNORD50A, OAS2, FBXL19,
BMAL2, CFAP43, PSME4, MRM1, GPR137C, TUSC1, PHTF2, THSD7A, PCGF6, P3H2, DKK1, CEP44, CYBA, PHF20, CHMP3, ZNF717, ABHD15, SORBS2, NOL9, INO80E, EXO5, DIDO1, DNAH12, DIAPH1, RBM11,
ZSCAN2, CDO1, VAMP4, ADM, ZNF345, NPPC, TFIP11, C8orf44, ASAP1, UBE2D4, PHOSPHO2, FOXJ2, RPS20, ARL5C, PIGC, SMC1A, HDX, GALNS, ZNF84, ZCCHC12, LOC100130705, PAK2, ATRNL1, CDK5RAP3, PEAK1,
MOGAT1, CHD8, RNPC3, AUP1, TBK1, ASAH2B, PMS1, TMEM26, ST7L, LTBP1, POLR1G, LLPH, ABL2, PCCB, TNRC6A, HOPX, GPR139, ZFAND4, SAV1, ZNF432, POM121C, CNTFR, THUMPD1, SPAG5, C8orf48,
NETO1, HDAC6, GTF2H2C_2, BRWD1, CLYBL, ZNF487, PIEZO2, ADD1, ATAD5, LINC00482, SEZ6, SLC4A4, NOC4L, KCTD18, TRAPPC1, CDC42BPB, GOSR2, CHRM1, KIAA0513, PPTC7, TRAF2, NUDT16, TOMM20L, RELB, FGD6,
RWDD3, FBXL18, ZNF133, MIR4720, ZNF749, TYK2, ATP5F1A, ERGIC2, EML6, FKBP3, WRAP53, PEX11A, POLR3K, AMIGO2, MCPH1, MTFR2, TMEFF2, SMIM13, ZNF442, MIR100HG, SYNE3, RPL17, PPP1R3E, PYROXD2, FAAP24,
CASC15, ATXN7L1, HEMK2, ZNF10, RBM48, CDK8, METTL14, CCDC152, LOC100272217, CCDC149, FRAS1, SPOPL, TRAM1L1, E2F3, DBI, ZFP82, ZNF235, SLC25A4, ZNF33B, SLC29A2, TRIM38, KCND3, TTC14, EP400, ZNF473CR,
ACHE, KIF26A, NNAT, LY6E, TOGARAM2, SDHAP2, RASSF8, COX19, CSTPP1, TRAPPC13, UBXN1, ACAP2, ITGB1, COX8A, VPS28, HLCS, NDUFAF1, MIR3677, EHD2, ZNF630, PCNX1, JAM2, ZNF8, RTN4RL1, UBE2V2,
CMBL, TOPORS, KBTBD11, CD34, PAN3-AS1, STK33, JPH1, ST20, DRAM1, ZNF577, CENPA, C11orf71, XAF1, C2orf76, OSBPL1A, DTX1, PAN3, TRIAP1, RFNG, OAZ3, ZNF112, GCFC2, TMEM14C, UTP3, BICDL1,
LOC730101, PCED1A, ZNF429, UBASH3B, ITGA1, PCDHA4, ZIC3, GTF2H2C, PARP6, PTCH1, MIR1248, ICOSLG, MYOM1, CPAP, CHMP2B, H2BC8, SLC35D3, OTUD5, SGTB, MTIF2, SAMM50, UBAP1, CHGB, NKAIN4, BNC2,
ADAMTSL4, DYNLT2B, SNORA52, RNF214, INTS11, EPM2A, EEF2KMT, ZNF300, MKRN2, DLEU7, SNX30, IBA57, SEMA4F, MRPS17, RBM26-AS1, FKBP10, SLC25A12, ZRSR2, PPP1R42, LINC01630, RIPOR2, NUDC, PNRC2, C14orf132, ZNF572,
ZNF607, FAAP100, PLPP1, TTLL1, PDGFB, PCSK4, SUZ12P1, NAV2, STEAP3, IFT88, GOLGA5, MCRS1, KMT2C, TOMM5, TAFA5, ATP1B3, SEPTIN7P9, CCDC160, GAB3, NBN, TDRKH, SBDS, UCKL1-AS1, DHRS11, PMS2P3,
LPCAT1, C2orf15, EXD2, ARK2N, BORCS8-MEF2B, FBXO47, FST, MRPL36, ZNF530, FAM120AOS, MUL1, DDX19B, OSTM1, SEPTIN7P2, LOC391322, ANGPTL5, TMEM196, MAP2K6, PLRG1, NSUN5, LOC150776, QNG1, USP11, TRMT6, TMEM117,
TVP23A, PIP5K1B, SEMA5B, GCH1, ACER2, SHOC2, CMC4, CTSH, CFAP53, SDHAF1, MCF2L2, SNRPD2, USE1, DNLZ, DNAAF5, C16orf86, NDNF, ADRA2B, TRAPPC4, KCNJ8, TPD52, FAM3C, DRC5, TRAPPC2L, MRS2,
FGF2, MTRFR, PLXDC2, SNRPC, VPS26A, MALT1, EFHC2, TNFAIP6, FGF12, JPT2, CD8A, FBXO8, COPB1, TMEM256, MAN2A2, RBSN, MIR3158-1, SPATA32, AQP1, KIF15, ZNF18, PDGFRL, ACSS3, ALDH3B1, GNG3,
DNM2, FAM185A, NEFM, PLEKHG1, TXLNG, CTDSPL2, UBE4B, MTF2, NUDT19, FOXA3, GMDS, ZNF324, DDX12P, C3, RAD9B, LINC00472, PPDPF, ZC3H6, TRIM13, CCT6A, TMEM150C, ZNF613, ABT1, LDOC1, LDAH,
CYP2U1, ZNF410, POMZP3, GPR75-ASB3, LOC439994, CCDC150, ENPP1, LOC286189, INTS12, POU6F1, BCKDHA, SLC4A2, CTBS, RARG, GPR161, ZNF788P, ZNF773, PIGY, ZNF875, SELENOI, ZFP1, F5, ARHGEF3, ZNF611, NME1,
MRPL3, PRDM4, LAS1L, EXO1, GALNT3, KALRN, LINC00265, BORA, SLC31A1, RELN, TLK2, EHHADH, TTK, ECHDC1, KIF18A, CDKN3, SLC9A3-OT1, RHBDL2, SLF1, IFT52, WDR77, THOC1, ANKRD24, ZNF471, POLR2F,
LRP11, MBOAT1, MYCNOS, HAPLN1, GGA1, N4BP2L1, TCF7, ZNF816-ZNF321P, CIB2, ANO10, NR2C2AP, EXOSC5, VWA3B, APOBEC3F, ZNF93, AFTPH, NSUN2, DENND4A, RNF157, NUB1, PIGH, ZSCAN30, SWAP70, INTS1, DNAAF19,
IGIP, HACD1, ZNF585A, SNRNP25, PHOSPHO2-KLHL23, GRAMD1C, PCMTD1, PPIEL, METTL15, SLC24A3, LIPG, STAG3L4, OAS1, DUSP23, CCDC78, ZNF853, NSDHL, PLD2, CPED1, WDR31, EEF1D, SYDE2, CDCA4, TRAIP, POFUT3,
VDAC2, PRXL2A, TCEAL5, JMJD7, GFER, INPP5J, PABPC5, PSTPIP1, ZNF548, OSGEPL1, CACNA1F, SPRY2, HSDL1, FAM86DP, CTDSP1, APEX2, PNKD, AGAP3, RPL26L1, PRPF31, ZBTB20, LYRM4, MICAL3, BEX2, GKAP1,
VGLL3, TULP3, KRTCAP2, PFN1, CYB5R1, WBP2NL, GSTP1, MRPL20, APBA3, INO80D, TNKS2, SLC25A6, CNTNAP2, TSLIG2, SHFL, DGKA, C4orf46, MAPKAPK5, CGGBP1, CHN2, ZFP69B, SERAC1, NMNAT2, PIERCE1, P2RX5-TAX1BP3,
PNPT1, NIPSNAP2, LINC01547, VPS13C, ZNF846, FBXW8, LOC100379224, ZNF503, UBQLN1, HOMER3, MED6, RFC1, ALKBH6, FGFR1OP2, SPINDOC, SNX9, RTL10, ZNF256, PAK6-AS1, TNFSF9, CHCHD7, KIAA0825, ATAD2, HAUS6, PRSS27,
TTC1, ETFDH, COMMD7, HEXIM2, FBXO22, YIPF4, BEST3, NTAQ1, SOD3, LINC00526, PPP6R2, SPON2, BCAS3, FLVCR1, POLR2J3, INAVA, RAD51B, CCNG2, GRIK5, MST1, ARHGEF28, CD160, CLASP2, FREM2, RHBDF1,
TTI2, RBAK, FBLN7, TCEAL8, BTF3L4, PABPC1, AMER1, GBGT1, SLFN12, PPP6R1, VOPP1, ZNF519, HCG4, TGIF2, PITPNM1, ZNF702P, TM7SF3, ZNF883, CLN6, P2RX6, ZNF480, SLC5A6, LRRC61, CAVIN2, LOC100288069,
C20orf96, TCEAL3, IDI2-AS1, INSYN2A, TUBGCP3, OLR1, UCK1, POC1B-GALNT4, LOC100129617, CHIC1, TBC1D1, RHOBTB1, IL17RC, INTS2, YWHAH-AS1, ACADS, ZNF641, UACA, EFCAB10, SLFN11, HPRT1, CEP70, EXOSC8, LOC339874, SCAMP5,
SMIM10L2A, C5orf22, HAUS4, PTPRJ, MANEA, XPNPEP3, C1QTNF2, SH3BGRL, CCDC69, ERCC2, RPN2, HEATR5A, VEZT, ZNF180, CFDP1, TMEM219, PLA2R1, REEP6, AP4M1, NOVA2, NUDT4B, SUGP1, ESPL1, EGFEM1P, MYLK4,
WFDC3, ZFP30, MYBBP1A, RPL23AP7, RABGEF1, EIF2AK3, CFAP69, CECR7, LOC100287015, SLC35F1, ZNF559, CCDC61, NAA60, LMF2, ANKHD1, CHRNA5, TM2D1, TMEM167A, BLOC1S5-TXNDC5, MTFR1, BAD, TAF2, MICAL2, BNIP3, MTMR8,
ENPP5, RUSC2, AMOT, B4GALT5, FSTL5, FSCN1, PLA1A, TCTN1, CCAR1, IMPACT, NFIB, RAB27B, XIAP, LOC728613, KIAA0586, HECTD4, CSNK1G1, HSPA6, BCL9, STK32B, HACL2, VPS13D, EEF1AKMT3, CDR2, CRHBP,
DAAM1, SMAD5, CASK, BOD1L1, MRPL39, LOC100133091, PRKAA2, LOC100128288, TSPAN6, MRPL45P2, GNB1, KCNA1, GADD45G, MAP3K4, RPGRIP1L, CCDC43, USP40, ZBTB48, CENPN, MIR1231, GPR35, MPLKIP, SLC30A7, UCK2, CNTN5,
USP8, ZNF816, FAM110B, RPL39, GPATCH3, PLAU, ATXN7L2, NHERF2, RBM42, PODNL1, CDT1, GNB1L, SLC9A6, KDM5B, ZNF596, NIF3L1, NUDT7, RHOV, TMIE, SEC24C, BHLHE22, UPF3B, ZFAT, KIF9, KXD1,
RRN3, LINC00240, MRPL55, CFAP52, LLGL2, TMX3, ZNF594, GHR, ENTR1, PPP2R5D, RCOR3, ZNF616, PCNX2, CYCS, MAGEH1, SLC7A4, AASDH, CYB561, UNKL, ZNF32, PMS2P1, B3GALT6, RNF175, PRPS1, SCARNA6,
MYL12A, ZMYM5, PPP4R1, MIR4787, CHORDC1, SLC8B1, FAHD2A, OLIG2, FAM66B, RMND5A, XRCC2, N4BP2, TTC23L, COQ5, DCXR, CCDC34, LMBR1, ZNF286A, TMEM160, FAM218A, FECH, CCNG1, SMYD2, MPP3, RNF32-DT,
LOC728323, GART, CDKN2B-AS1, RBP4, SERBP1, GUCY2EP, CPPED1, ESR2, HMCN1, ACTG1, NEDD4, TMEM50B, HJURP, RRN3P3, CGN, ZNF700, SELENOS, TUBB4B, ADAMTSL1, KCTD10, GREB1L, PRXL2C, WASH2P, CACNB1, NEIL2,
PRKACA, PSME3IP1, ACO1, DOCK9, HMGB2, HMSD, SPEF2, CPNE6, WRAP73, CWC25, BBS7, COL6A1, MARCHF10, LOC554206, RAVER1, STIL, ZNF467, DCUN1D2, NEK5, GMFG, CILP, MAU2, MIEF2, ZNF671, NDUFB11,
NCAPH, GPR39, ZNF639, POLK, CIMAP3, CCDC170, TOP3B, TSPAN15, RMDN1, ATAD3B, CDC40, GSS, EFTUD2, BLOC1S5, UBE2R2, EIF3K, POLD3, ARHGAP19-SLIT1, HSD52, SLC2A3, LRRC36, XRCC4, SGO2, LOC100505715, MPV17L,
NAPEPLD, LOC100506472, IFT22, LINC00173, ITGAE, LOC389705, CABCOCO1, CYTH1, ZNF225, PPP1R13L, HRH2, BORCS8, C4orf36, PANX2, KATNAL2, NOP14, ARHGEF12, DPP9, NOM1, NT5M, ZNF470, XXYLT1, ZNF878, SNORA70, PPIC,
SLC7A1, KLHL11, MRPS31, UIMC1, ZNF75D, MTMR14, RNF24, SLC7A2, HERC5, TMEM74B, SLC27A4, MRPL45, MIR1287, NIBAN1, SLU7, FN1, MBNL3, ADRA1B, PLPPR5, ROGDI, MIR3928, PPP2R5E, UQCC1, ATP5PB, ZNF860,
IDH3G, LOC100630923, ERICH5, ZNF443, ZDHHC21, KCNH8, GPRC5C, ARRDC2, ATAD3A, TTC28, FOXF1, CENPBD1P, RABL2A, NOA1, H2AC25, WDR5, CORO1B, C6orf118, UBE2Q2P1, HIKESHI, NEIL3, ZNF793, SEPTIN10, NXPH3, ATP8A2,
SAMD9, SLC2A6, VIRMA, THEM4, SYDE1, NRIP3, IFT74, ATG13, ELAVL3, USP6NL, CCDC83, PDE3A, NPY1R, SNORA7A, SLC25A23, EFHD1, APEH, AP3B2, NINL, ICAM5, UTP14A, SERINC1, ZNF585B, SLC37A2, CHRNA1,
LY6E-DT, BCAP29, CZIB, DNAAF9, ACP6, LGALSL, TXNIP, UBE2K, BANK1, FKRP, OCRL, UNC119, ZMYM1, PRORP, CHKB, ANGPTL1, MIR2355, ZDHHC1, ZNF384, SHANK3, MIR4479, NECAB3, SNX32, KIF23, YJU2,
CFAP20DC, CCDC146, ASH1L, ZNF554, SLC39A8, PKN3, SNORA21, ACER3, MIPOL1, RGS22, ZNF215, ETF1, VTRNA1-1, LRP3, GOPC, PARD3, P3H4, POLD4, ZNF845, TEAD3, LRAT, TPPP3, NEXN, ERCC6L2-AS1, TPRKB,
MREG, PACSIN1, ZNF767P, GMIP, CHURC1, ENTREP1, PFN4, LOC113230, PTPN14, MYO6, BUB1, TBL2, DNAJC24, LRRC45, CEP55, SAYSD1, SRD5A1, CNRIP1, PANK1, SNHG15, ZNF398, PSAT1, MIR155HG, POC1A, ALYREF,
CKAP5, LIG1, CCDC85A, CP, YME1L1, TPMT, DFFA, LOC100506083, ZNF775, EEFSEC, PPP4R4, ZNF701, GTF2IRD1, TMSB4X, NAALAD2, GPR137, RABIF, VBP1, CPS1-IT1, MRPL4, TTLL7, INAFM1, RBM10, MYOF, ERCC4,
GSTCD, SIKE1, GUF1, MANEAL, TRAPPC2B, NDST4, NDUFAF2, SLX4, OSTC, CCDC89, PSMG3, SCG3, LRRC8B, HTR2A, ZMYND19, EIF3D, ZNF317, ZNF658, CARMIL3, SNORD62A, LEO1, KMT5A, TMEM35B, FAM168B, ZNF486,
URGCP, WASHC2C, PTCHD1, ZNF181, THRAP3, LONRF2, RAET1K, DHX40, TMEM45A, ZNF321P, UBLCP1, VPS29, TRUB1, AAMDC, CLSPN, HDHD3, DLGAP5, NOAZFP, JHY, PI16, DACH2, DYNLT3, BBS12, DEDD2, SPTSSB,
DROSHA, SFTA1P, VPS16, HSPB2, NIPAL1, CPSF3, OPTN, TMEM101, ABRACL, CIRSR, CYP4X1, INF2, LINGO3, BLM, RFTN1, SLC71A1, DCDC1, SHC2, ZNF268, FMO5, DENND6A, HAUS1, PNO1, KDM1A, ZNF747,
FANCE, DMAC2, PTGIS, ZNRF2P1, QTGAL, CNIH4, RPL23AP53, LY6S-AS1, PTCHD4, PILRB, ZRANB2, UBL7, RNF182, ZNF274, FLYWCH2, TRIM41, SLC33A2, STRN3, HGS, FHIP1A, RPA2, MAP2K1, COL8A1, GPR75, LOC100288974,
YWHAE, MLC1, ARPC3, MAGOHB, RPL18, ZNF100, HIRIP3, TMEM256-PLSCR3, RIC3, ODAD1, ATG10, DCAF10, MVB12A, CAP2, VWA5A, RAB35, MED20, ZNF284, ZNF446, TASP1, MED23, ALKAL2, MIR4694, ZNF81, WDR24,
SLC2A4, H2BC10, RIOX1, SUZ12, ATG5, TTBK2, KNOP1, FDX2, SLC2A10, HERC6, SMPD4, TAX1BP1, ZNF880, CFAP70, FAM229B, CWC22, WNT3, CFAP210, LYNX1, ZNF833P, GTF2F1, TPR, EPHA10, MPPED2, P2RX5,
TMLHE, CLN3, TRAPPC11, ARHGDIA, DAB2IP, DENND10, ANXA7, ZNF579, MMS22L, FAM120A2P, SCPEP1, ROCK2, CCDC102B, TRRAP, LOC344967, IFIH1, NUP50, TBCA, FXN, TAPBPL, SRP14, SPSB1, CDKN2B, PGM1, UROS,
TRAM2, WWC3, VPS33A, SNRPN, PPCS, ZNF132, CYSRT1, DKK2, DYRK3, TBC1D31, PCDHB5, SPAG9, TBC1D14, CDK1, PARP4, NUAK1, COMMD1, SMG1, YIPF6, H4C3, DNAJC3, RAB15, ADCY1, MIR4714, NOC2L,
PGAP1, GAS2, NCAPH2, CFAP46, DDX11, ZGRF1, SLC16A1, OSBPL10, DPH6, SPART, LINC03122, DNAAF11, SNORA10, TANC1, STRA13, ARL4D, PRKCE, SCAP, R3HDM4, DHX34, ZNF440, ZNF354C, LSM10, INHBB, TCF20,
UQCC2, PARP10, ANKS1B, METTL3, MZT2A, ZNF765, LOC100134868, GTF2H3, RPS23, WDCP, C19orf48P, SMARCB1, BCL2L11, ARFGEF2, CFAP65, SERGEF, SETBP1, DHRS7, KCTD19, C8orf44-SGK3, RALGAPA1, HOMEZ, HSBP1, ZNF202, SORL1,
LOC730102, ANKRD36, DPP7, SLC13A3, ZBBX, ADCY6, BTC, SNORA80B, GPN3, ACP1, TMEM154, SNORD26, TRIM23, LYSET, RASA1, LUZP1, RB1, ARID3B, UXT, LOC728819, HYDIN, MICU3, USP27X, PIGA, CDKAL1,
BDKRB2, MEIG1, GCAT, WDR55, MIR933, GGH, SLC30A6, TCF7L1, ALG1, MRPS35, GUSBP2, CHTF8, UQCRB, CEP89, VAV3, FAM86FP, UTP20, SNORD50B, DRC12, CHRNB2, DUSP1, MIR142, ZNF35, TMEM177, OGDH,
PMAIP1, SPHK1, MAGI2, RIBC1, DDX55, GET4, GTF2H5, LOC441242, COQ10B, SRXN1, WDR74, SLC38A9, DAPK3, LOC100129620, PRKAR1A, RPL17-C18orf32, ZSWIM2, MSRB3, RELL1, ST6GALNAC2, ANO3, USP51, CEP295, DNAJC5, SPOP,
SLC25A5-AS1, LGALS1, DGAT2, STAM, POM121, SRBD1, H2BC12, DZIP1L, ADAMTS6, TBC1D19, KANSL3, TFPT, CPVL, BUB1B, FCHSD2, ZNF557, MORC2, ANKHD1-EIF4EBP3, DCAF4, SOWAHC, BZW1, LOC100270746, SUGT1P1, INPP5F, SDCBP,
GUSB, GUSBP4, SUPT4H1, SYT10, ZNF563, NID1, RBM7, CHLSN, UFM1, LINC00115, TRPC4AP, APTX, PFKM, ERCC6L2, PLEKHJ1, NELFB, MPV17, POC1B, GPS1, SPICE1, MIR618, PERP, CERS5, CTSK, NEDD1,
CTH, YPEL1, TOPBP1, SPAG5-AS1, SNORD62B, TASOR, KDR, NUP35, MTAP, ITPA, EML5, E2F5, KLHL18, CHEK2, COG3, CDCA8, ZEB1, KLHL35, SPEN-AS1, CCT3, RMC1, TOR3A, NRN1L, CA5B, KANK1,
ZNF140, FLJ22184, ECI1, PRC1, MVD, PEPD, ZNF212, TMEM200B, SNORD4A, CCNA1, POLR1D, TBL3, STX3, DDX46, ESAM, C3orf38, NAT10, CCNB2, CYB5R5, MARK4, MELTF-AS1, MAN2C1, CHAF1B, DDR2, RPL24,
SNORA14B, ANKRD40, ODAD3, ADPRH, DNAAF10, CCDC178, WHAMMP3, EDF1, NDUFB5, MIR4707, MGC72080, LOC100499489, EIF4E3, CASTOR1, HELB, ECM2, VSTM2B, DRC9, HMGCL, GRIPAP1, DBF4B, RPL36A-HNRNPH2, RBM47, TICRR, PRKAB2,
PHF10, ITGA3, CCNJL, DPY19L1, DCTN6, SEC24A, ABCA7, SNORA81, DIRAS1, TDRP, EMBP1, GUCY1A2, MRPS15, CLDN23, ZNF285, TMEM59L, DRC2, ST20-MTHFS, CHKB-CPT1B, CEP41, EIF2B1, RAB20, CDADC1, SENP3, MTNAP1,
RBCK1, CLEC16A, ZEB1-AS1, BRCA1, RBM28, RAMAC, LCLAT1, LOC285074, RNF152, ODR4, RNF185, ANKS3, ZNF300P1, NPTX1, RPL34, INPP4B, CPTP, FEM1A, MESTIT1, LDHD, CATIP, CUX1, CTDP1, CHFR, DENND10P1,
LOC440461, TMEM14A, ORMDL3, H2AC12, PRKCSH, CEP72, MGAT1, KLHDC9, PON2, PRR29, DDX27, TXN2, SLC12A8, MAGED2, GPALPP1, ZNF708, ATP2C1, PPM1J, DNTTIP1, CMTM6, BRMS1L, NFRKB, SLC17A5, GSDMD, PEX7,
CCNA2, TEC, PGM2L1, UBE2L6, PGAP2, AP1S1, DHRS4, MYH7B, SCAMP3, NOXA1, CEMP1, TFAP4, SDK1, C19orf44, AKAP7, METTL2B, CIDECP1, THNSL1, BUD13, ACTR6, ZFP37, EXOSC10, ALMS1, CA13, LOC283731,
RYK, RNF180, NKX3-1, TMEM143, MCTS1, TNFAIP8, PRPS2, ANKFY1, XAB2, CKAP2, TUFM, SMIM8, FTO, HTR5A, ZFP2, ZNF697, TVP23B, TBC1D25, HYI, MAN1A2, GTF2E1, ZNF438, SYTL4, HEBP2, TBC1D32,
NUFIP1, AKT1, MIR1306, HEATR1, ACTR10, ZDHHC17, JMJD7-PLA2G4B, RTN2, THG1L, CHM, RPL13, ETV5, ACY3, RLIM, TLCD3B, ETAA1, CDKN2A, ATP9B, ZNF677, NEK10, DNAJC10, FAM50B, EPSTI1, FAM156A, GBP4,
FNTB, STEAP2, FUCA1, CETN4P, LCTL, AXIN1, ZNF502, TRIM21, RNGTT, ADCK1, ERAL1, ZNF425, EIF2B3, DDX60L, AAGAB, ZNF165, CDK17, LRIF1, EPRS1, C1QL1, ENKD1, GINS2, LIMK1, MRPL37, BAX,
IMPA1, OGG1, PVT1, ZNF618, PEX10, ZNF614, SGO1, BIK, SYBU, RBMS2, WTAP, KANK2, LYN, MAK16, SPG7, PGBD1, FGF1, ATG14, MIR3613, SPIN2B, VAMP5, HAUS3, ALG10, UNC13B, RDM1,
SNORA3B, COL24A1, KRABD5, SUPT20H, RABGAP1L, TEKT3, ERN1, PMPCB, ZNF660, IGF1R, ZNF815P, ZNF441, HSPB7, DOLPP1, DCUN1D1, STOX1, IQCH, CDC25A, ST3GAL6, TXNRD1, SKIC8, IRF7, ABHD5, VCF2, COX20,
SCAND1, TMEM266, IFT57, CCN1, SF1, FKBP8, PLBD1, SCN1B, ARHGAP19, TBC1D9, TIPIN, HARBI1, GDAP1L1, PIMREG, HSD17B7P2, LNX2, CTC1, SUSD1, APBA1, RFTN2, PKNOX1, RNF32, DNAL4, UBE2W, ZNF14,
NUDT6, GLIPR1L2, CHCHD10, FAM86EP, BRCA2, IFNLR1, ZBTB20-AS1, RPUSD3, PLAT, GDF10, NSD2, RPL36A, DCHS1, CDC14B, ALDH5A1, RSRC1, ZDHHC12, SLC60A2, SNORD99, KCTD5, MIR600, MAGED1, LRP2, PGCKA1, TBC1D9B,
TRMT11
